Organism: Homo sapiens
Source: Enrichr library Rummagene transcription factors
Set type: gene sets mined from supplementary tables of open-access papers
Resource: https://rummagene.com/

Genes (63):
CDKN2A GDF15 TRIB2 DBN1 PAPSS1 FOXO1 GABRP PRDM8 MUC2 FAM193B SMAD3 MDK SIX4 TBC1D8 CTHRC1 TNFRSF19 SPINK1 THBS1 GNB5 ZNRF1 PGM5 PROX1 CDKN2B SAT1 GPX3
ARID3A EXD1 NFKBIZ ANXA6 TNFSF11 IRF1 IER3 CAVIN2 IGF2 EDN3 FAM3C CSRNP2 EPHX4 IRX5 NHS SEC14L2 SANBR CLU FOXO3 CD55 PLK2 NR4A2 SPRY4 TUBB3 GMFG
PLEKHH2 TBC1D19 THBS2 RGCC TMX4 GSN IL23A PKIG SALL4 FYB2 PRSS23 RUNX3 EPHB6

Gene set: PMC8582123-13073 2021 996 MOESM3 ESM.xlsx-FOXO1-HIT FOXO1
Study: PMC8582123
